Organism: Mus musculus
Source: Gene Ontology annotations
Aspect: cellular component
Evidence codes: IDA direct assay; IEA electronic annotation; ISO sequence orthology

Genes annotated directly (26):
- 1700013H16Rik (RIKEN cDNA 1700013H16 gene): located in, IDA (part of spermatocyte) PMID:21451147; IDA PMID:23810942
- Atr (ataxia telangiectasia and Rad3 related): located in, IDA (part of spermatocyte) PMID:18316482; IDA (part of spermatocyte; existence overlaps pachytene) PMID:31839538
- Birc2 (baculoviral IAP repeat-containing 2): located in, ISO; IEA
- Brca1 (breast cancer 1, early onset): located in, IDA (part of spermatocyte; existence overlaps pachytene) PMID:31839538
- Cdk2 (cyclin dependent kinase 2): located in, IDA (part of testis) PMID:28031483
- Daxx (Fas death domain-associated protein): located in, ISO
- Dmrtc2 (doublesex and mab-3 related transcription factor like family C2): located in, IDA (part of primary spermatocyte; part of testis) PMID:17447844
- Dnmt3a (DNA methyltransferase 3A): located in, IDA PMID:20577743
- Esco2 (establishment of sister chromatid cohesion N-acetyltransferase 2): located in, IDA PMID:22699483
- H2ax (H2A.X variant histone): located in, IDA (part of spermatocyte) PMID:18070917; IDA (part of spermatocyte) PMID:18316482; IDA PMID:19074312; IDA PMID:20577743; 10 more
- Hsf5 (heat shock transcription factor family member 5): located in, IDA PMID:38684656
- Mael (maelstrom spermatogenic transposon silencer): located in, IDA PMID:16787967
- Pbx4 (pre B cell leukemia homeobox 4): located in, IDA (part of spermatocyte; part of seminiferous tubule) PMID:11335119
- Plk4 (polo like kinase 4): located in, IDA PMID:22854038
- Rad18 (RAD18 E3 ubiquitin protein ligase): located in, IDA (part of spermatocyte; part of germ cell of testis) PMID:15383616
- Scml2 (Scm polycomb group protein like 2): located in, IDA (part of spermatocyte; existence starts and ends during pachytene) PMID:25634095; IDA (part of spermatocyte; existence starts and ends during diplotene) PMID:25634095
- Sin3b (transcriptional regulator, SIN3B (yeast)): located in, IDA (part of testis) PMID:16787967; IDA PMID:16787967
- Slx (Sycp3 like X-linked): located in, IDA (part of spermatocyte) PMID:8306953
- Smarcb1 (SWI/SNF related BAF chromatin remodeling complex subunit B1): located in, IDA (part of testis) PMID:16787967; IDA PMID:16787967
- Smarcc1 (SWI/SNF related BAF chromatin remodeling complex subunit C1): located in, IDA PMID:16787967
- Spdya (speedy/RINGO cell cycle regulator family, member A): located in, IDA (part of spermatocyte; existence overlaps pachytene) PMID:28031483
- Sumo1 (small ubiquitin-like modifier 1): located in, IDA (part of spermatocyte; existence starts and ends during pachytene) PMID:25634095; ISO; IEA
- Ube2a (ubiquitin-conjugating enzyme E2A): located in, IDA (part of spermatocyte; part of germ cell of testis) PMID:15383616; IEA
- Ube2b (ubiquitin-conjugating enzyme E2B): located in, IDA (part of spermatocyte; part of germ cell of testis) PMID:15383616; IEA
- Usp7 (ubiquitin specific peptidase 7): located in, IDA (part of spermatocyte) PMID:25634095
- Zcwpw1 (zinc finger, CW type with PWWP domain 1): located in, IDA PMID:31453335; IDA PMID:32744506

Shown not to apply (1):
- Mael : located in, IDA PMID:18694567

GO term: XY body
A structure found in a male mammalian spermatocyte containing an unpaired X chromosome that has become densely heterochromatic, silenced and localized at the nuclear periphery.
Identifier: GO:0001741
Parent terms: is a sex chromosome
